Set: 16818684-Table2a
Species: Homo sapiens
Database: Harmonizome dataset GeneSigDB Published Gene Signatures
Study: PMID:16818684
Link: http://genesigdb.org/genesigdb/signaturedetail.jsp?signatureId=16818684-Table2a
Set type: PubMedID
Association: gene-PubMedID associations by PubMedID of publication reporting gene signature
Measurement: association by data aggregation

Genes (139):
- ACOX3 (acyl-CoA oxidase 3, pristanoyl)
- ADNP (activity dependent neuroprotector homeobox)
- AGPS (alkylglycerone phosphate synthase)
- AHCYL2 (adenosylhomocysteinase like 2)
- AKAP17A (A-kinase anchoring protein 17A)
- ALDH9A1 (aldehyde dehydrogenase 9 family member A1)
- ANKHD1-EIF4EBP3 (ANKHD1-EIF4EBP3 readthrough)
- ARHGAP32 (Rho GTPase activating protein 32)
- ARL4D (ARF like GTPase 4D)
- ARL6IP6 (ARF like GTPase 6 interacting protein 6)
- ARSG (arylsulfatase G)
- ATG10 (autophagy related 10)
- ATM (ATM serine/threonine kinase)
- BACH2 (BACH transcriptional regulator 2)
- BPNT1 (3'(2'), 5'-bisphosphate nucleotidase 1)
- CA5B (carbonic anhydrase 5B)
- CCDC70 (coiled-coil domain containing 70)
- CCNH (cyclin H)
- CD14 (CD14 molecule)
- CDKAL1 (CDKAL1 threonylcarbamoyladenosine tRNA methylthiotransferase)
- CENPC (centromere protein C)
- CEP20 (centrosomal protein 20)
- CFAP61 (cilia and flagella associated protein 61)
- CGRRF1 (cell growth regulator with ring finger domain 1)
- CHST14 (carbohydrate sulfotransferase 14)
- CORO2A (coronin 2A)
- CTCFL (CCCTC-binding factor like)
- CUL3 (cullin 3)
- CXCR4 (C-X-C motif chemokine receptor 4)
- CYP4F11 (cytochrome P450 family 4 subfamily F member 11)
- DCAF6 (DDB1 and CUL4 associated factor 6)
- DIPK2A (divergent protein kinase domain 2A)
- ERMARD (ER membrane associated RNA degradation)
- ETNK2 (ethanolamine kinase 2)
- FBXL12 (F-box and leucine rich repeat protein 12)
- FCN1 (ficolin 1)
- FGF1 (fibroblast growth factor 1)
- GBX2 (gastrulation brain homeobox 2)
- GDAP1L1 (ganglioside induced differentiation associated protein 1 like 1)
- GFPT1 (glutamine--fructose-6-phosphate transaminase 1)
- GIGYF2 (GRB10 interacting GYF protein 2)
- GPR161 (G protein-coupled receptor 161)
- HERC2 (HECT and RLD domain containing E3 ubiquitin protein ligase 2)
- IL15RA (interleukin 15 receptor subunit alpha)
- KAT8 (lysine acetyltransferase 8)
- KHSRP (KH-type splicing regulatory protein)
- KIAA1217 (KIAA1217)
- KIF14 (kinesin family member 14)
- KIN (Kin17 DNA and RNA binding protein)
- KLHL11 (kelch like family member 11)
- LHFPL3 (LHFPL tetraspan subfamily member 3)
- LNPEP (leucyl and cystinyl aminopeptidase)
- LOX (lysyl oxidase)
- LTV1 (LTV1 ribosome biogenesis factor)
- LYPD5 (LY6/PLAUR domain containing 5)
- LYRM7 (LYR motif containing 7)
- MARVELD2 (MARVEL domain containing 2)
- MELK (maternal embryonic leucine zipper kinase)
- MFNG (MFNG O-fucosylpeptide 3-beta-N-acetylglucosaminyltransferase)
- MMP19 (matrix metallopeptidase 19)
- MPP7 (MAGUK p55 scaffold protein 7)
- MRPL13 (mitochondrial ribosomal protein L13)
- MS4A8 (membrane spanning 4-domains A8)
- MTRES1 (mitochondrial transcription rescue factor 1)
- MYOZ3 (myozenin 3)
- NAA15 (N-alpha-acetyltransferase 15, NatA auxiliary subunit)
- NAA20 (N-alpha-acetyltransferase 20, NatB catalytic subunit)
- NAA25 (N-alpha-acetyltransferase 25, NatB auxiliary subunit)
- NDUFV2 (NADH:ubiquinone oxidoreductase core subunit V2)
- NFIA (nuclear factor I A)
- NLK (nemo like kinase)
- NMRK1 (nicotinamide riboside kinase 1)
- NOX5 (NADPH oxidase 5)
- NSRP1 (nuclear speckle splicing regulatory protein 1)
- OCIAD2 (OCIA domain containing 2)
- ODAD3 (outer dynein arm docking complex subunit 3)
- OLIG2 (oligodendrocyte transcription factor 2)
- OSGIN1 (oxidative stress induced growth inhibitor 1)
- PAPSS1 (3'-phosphoadenosine 5'-phosphosulfate synthase 1)
- PDIK1L (PDLIM1 interacting kinase 1 like)
- PHACTR2 (phosphatase and actin regulator 2)
- PICALM (phosphatidylinositol binding clathrin assembly protein)
- PLA1A (phospholipase A1 member A)
- PLEKHA2 (pleckstrin homology domain containing A2)
- PLVAP (plasmalemma vesicle associated protein)
- PPP1R3F (protein phosphatase 1 regulatory subunit 3F)
- PPP2R5B (protein phosphatase 2 regulatory subunit B'beta)
- PROZ (protein Z, vitamin K dependent plasma glycoprotein)
- PTAR1 (protein prenyltransferase alpha subunit repeat containing 1)
- QDPR (quinoid dihydropteridine reductase)
- RAB22A (RAB22A, member RAS oncogene family)
- RABGAP1L (RAB GTPase activating protein 1 like)
- RAD1 (RAD1 checkpoint DNA exonuclease)
- RFNG (RFNG O-fucosylpeptide 3-beta-N-acetylglucosaminyltransferase)
- RHOBTB1 (Rho related BTB domain containing 1)
- RIC1 (RIC1 partner of RAB6A GEF complex)
- RNF138 (ring finger protein 138)
- RNF214 (ring finger protein 214)
- RNF8 (ring finger protein 8)
- RSBN1L (round spermatid basic protein 1 like)
- SCFD2 (sec1 family domain containing 2)
- SERHL (serine hydrolase like (pseudogene))
- SETMAR (SET and mariner transposase domain methyltransferase)
- SHPK (sedoheptulokinase)
- SKIC8 (SKI8 subunit of superkiller complex)
- SLC6A15 (solute carrier family 6 member 15)
- SLC6A16 (solute carrier family 6 member 16)
- SLC8A2 (solute carrier family 8 member A2)
- SMG1 (SMG1 nonsense mediated mRNA decay associated PI3K related kinase)
- SNTB2 (syntrophin beta 2)
- SPIDR (scaffold protein involved in DNA repair)
- SPOCK1 (SPARC (osteonectin), cwcv and kazal like domains proteoglycan 1)
- SRSF11 (serine and arginine rich splicing factor 11)
- STAT5B (signal transducer and activator of transcription 5B)
- STXBP5 (syntaxin binding protein 5)
- TAOK2 (TAO kinase 2)
- TENT2 (terminal nucleotidyltransferase 2)
- TGFBR1 (transforming growth factor beta receptor 1)
- TIA1 (TIA1 cytotoxic granule associated RNA binding protein)
- TM4SF18 (transmembrane 4 L six family member 18)
- TMEM132D (transmembrane protein 132D)
- TPST1 (tyrosylprotein sulfotransferase 1)
- TRIM11 (tripartite motif containing 11)
- TTC3 (tetratricopeptide repeat domain 3)
- TTPAL (alpha tocopherol transfer protein like)
- UBE2H (ubiquitin conjugating enzyme E2 H)
- UCHL5 (ubiquitin C-terminal hydrolase L5)
- VPS45 (vacuolar protein sorting 45 homolog)
- YWHAZ (tyrosine 3-monooxygenase/tryptophan 5-monooxygenase activation protein zeta)
- ZFP28 (ZFP28 zinc finger protein)
- ZNF146 (zinc finger protein 146)
- ZNF217 (zinc finger protein 217)
- ZNF253 (zinc finger protein 253)
- ZNF493 (zinc finger protein 493)
- ZNF630 (zinc finger protein 630)
- ZNF652 (zinc finger protein 652)
- ZNF678 (zinc finger protein 678)
- ZNF70 (zinc finger protein 70)
- ZNF91 (zinc finger protein 91)
